Organism: Homo sapiens
Source: miEAA, miRTarBase mature

microRNAs (15):
- hsa-miR-1271-3p
- hsa-miR-216b-3p
- hsa-miR-33b-3p
- hsa-miR-377-3p
- hsa-miR-4496
- hsa-miR-515-3p
- hsa-miR-519e-3p
- hsa-miR-550a-3-5p
- hsa-miR-550a-5p
- hsa-miR-651-5p
- hsa-miR-6719-3p
- hsa-miR-6866-5p
- hsa-miR-6873-5p
- hsa-miR-877-5p
- hsa-miR-9500

microRNA set: HSPA12B
